Organism: Homo sapiens
Source: ChEA3 tissue library, urinary
Content: genes co-expressed with the factor in samples of this tissue

Co-expressed genes (300):
CRTC3, RPL23AP74, CALHM6, AC000095.12, NUDT3, NBPF15, PARP16, RP11-434D12.1, GPR65, CD27, SASH3, TRDC, GNG2, IFNG, AC240274.1, FCGR1A, MAX, CD48, SIGLEC17P, TZMP1, RP11-384K6.6, COQ10A, TRAC, GFOD3P, DCP1A,
DAAM2, NINJ2, AP003419.11, ZFP92, AC005255.3, RP5-1099D15.1, RPL13AP6, RP11-467J12.4, RNASE2, SIGLEC7, BRD3OS, KLRK1, RP11-574K11.31, RP3-370M22.8, ZCCHC24, TMSB4XP4, METTL17, ZNF550, RPL13AP7, RP11-1277A3.2, TRGC2, ABHD16A, IDS, EEF1DP7, TMEM258,
SIGLEC14, RP11-425L10.1, IGHG4, RRN3P2, NBPF11, GOLM2, SMIM10L2B, RP11-291L22.9, ST6GALNAC6, PDPR, UNC119B, KCNJ8, RP11-274B21.2, NFATC3, FAM90A2P, STRIP1, IGHGP, KLRA1P, SPTLC1P1, ZCCHC18, PIK3R6, HLA-DQB2, RP11-795F19.5, AC055876.1, SIGLEC16,
ADAP2, RNF166, CD4, ZBED1, ANXA2R, AGAP10P, TEX21P, AF011889.5, LILRA1, MBL1P, OR2A20P, RNASE3, CCL27, DERL3, RP11-12M9.3, ZNRF2P2, LINC00674, VSIG4, FAM86HP, NOL12, RFPL3S, FAM90A1, TRGV1, ACKR5, ANKRD40,
IDSP1, EOLA1, BET1L, ANTXRLP1, RP11-123K3.4, PHF24, IGKJ2, ZNF512, SIGLEC22P, RP11-885B4.2, UBE2Q2P16, TRGV2, CCDC180, ZNF404, FAM238A, SPECC1L-ADORA2A, AP002884.2, GBGT1, LA16C-306E5.2, BMS1P21, RFPL1, AC016582.2, FAM86B1, RP11-266K4.1, NR2E3,
RPL41P2, PPP1R2P1, RP11-382B18.5, RP11-508N22.9, FAM86FP, RP11-756A22.7, LGALS9DP, DEFB109D, OR5BK1P, IGKJ1, RP11-193F5.4, XX-FW81066F1.2, IFITM2, CTD-2313N18.7, RP5-937E21.8, ENPP7P1, AC243587.1, HMGN2P5, RP11-402G3.3, RP11-402G3.5, OR52H2P, MRPL35P3, H3P4, CTD-2285G11.1, RP11-69H7.2,
RP11-301M17.1, CD37, RP11-77K12.5, ZNF705EP, RP11-506K19.1, RP4-614O4.11, ACKR1, RP11-505K9.4, POM121L9P, RP11-213G2.1, PARP4P3, MISFA, RP11-605P22.1, BEND3P3, CTXN2, PFN1P3, ALX3, PGBD4P3, RPL23AP1, PKD1L3, FAM187B2P, PFN1P6, RP11-403P17.5, MIPEPP3, BMS1P7,
TRGV3, RP11-403I13.9, SRP54-AS1, RP11-343C2.9, AC008759.1, HSFY2, AC131097.4, RP11-403F21.4, PGA5, RP11-96L14.7, GOLGA8M, VIPR2, RP1-302G2.5, GPR79P, RP11-303G3.6, AC027682.1, AC213203.1, ULK4P2, DEFB109B, RP11-551L14.8, RP5-1174J21.1, SIRPG, XCL2, RP11-903H12.5, RP11-407P15.1,
TPTE2P6, RP11-369J21.13, ANG, ZNF705A, GLUD1P3, GLUD1P2, SIT1, CTC-295J13.3, AC018804.6, RP11-586K12.13, OR2A1, AC005779.2, VPS11, SELENON, MBL3P, RP11-236F9.2, C20orf204, HLA-J, RPS10P2, RP11-73B2.6, RP11-474N8.9, RP11-1280N14.3, PFN1P4, HCG27, RPS3AP34,
RP11-472I20.5, OR5AH1P, TRBV27, TPSB2, PPP1R2, RP11-157L3.6, OR52V1P, RAB40AL, SPDYE18, RP11-727A23.8, TEX12, TRBV11-3, CCDC192, SAPCD1, ZFP90, AGAP13P, TPSAB1, RPL23AP58, WASHC2EP, ZNF267, RP11-23J9.7, NUP210P3, GPR162, RP11-12A20.11, EEF1DP2,
C3orf80, CYP2G1P, C10orf143, RP11-419C5.2, WASHC2FP, RP11-27I1.4, RNASE4, PRR13P2, GZMA, RPL23AP51, RP11-98L12.2, RPSAP41, TRGV5, ANOS2P, SNUPN, AC130709.1, ULK4P3, ST7, EIF1P3, LMO7DN, GPR55, INHCAP, AC009120.3, RP11-563H6.1, MTND4P24,
RP11-274B21.13, IGHG3, RP11-643G16.4, C14orf180, RP13-33H18.1, RP11-81A22.5, RP11-58C22.1, HMGN2P15, TSTD3P, RP11-404P21.9, TPTE2P3, AC092933.3, DEFB109A, SLC30A5, TRGV4, CCL4L2, ZNF596, RP11-697N18.3, SERHL2, CTD-2666L21.1, TAS2R12P, PDXDC1, LGALS9, RP11-119D9.4, RP11-1221G12.2

Transcription factor: ZNF275 (zinc finger protein 275)
